Organism: Xenopus laevis
Source: Alliance of Genome Resources disease annotations
Evidence codes: IEA electronic annotation

Associated genes (2):
- krasl.L (KRAS proto-oncogene, GTPase like L homeolog): marker via orthology, IEA based on KRAS (Hsa)
- krasl.S (KRAS proto-oncogene, GTPase like S homeolog): marker via orthology, IEA based on KRAS (Hsa)

Disease: anaplastic astrocytoma
A malignant astrocytoma that is characterized by cells with regular, round to oval nuclei.
Identifier: DOID:3078
Synonyms: anaplastic astrocytomas; grade III astrocytic tumor; grade III astrocytoma; grade III astrocytomas
Parent terms: is a malignant astrocytoma
